# abolished premeiotic DNA replication

Organism: Schizosaccharomyces pombe
Source: PomBase single-locus phenotype annotations

A cellular process phenotype in which premeiotic DNA replication does not occur.

Genes whose perturbation gives this phenotype (11):
- ssb1 (DNA replication factor A subunit Ssb1): ssb1-R339H (amino_acid_mutation, Not assayed or wild type, Flow cytometry data) PMID:10888871
- res2 (MBF transcription factor complex subunit Res2): res2delta (deletion, Flow cytometry data) PMID:14648198
- cdc2 (cyclin-dependent protein kinase Cdk1/Cdc2): cdc2-M63 (amino_acid_mutation, Not assayed or wild type, Flow cytometry data) PMID:7498766; cdc2-M26 (amino_acid_mutation, Not assayed or wild type, Flow cytometry data) PMID:10888871; cdc2-M26 (amino_acid_mutation, Not assayed or wild type, Flow cytometry data) PMID:7498766; 2 more
- mei3 (meiosis inducing protein Mei3;protein Mei3): mei3-B71 (unknown, Not assayed or wild type, Other) PMID:4472733
- mat2-Pi (silenced P-specific polypeptide Pi): mei1-B102 (unknown, Not assayed or wild type, Other) PMID:4472733
- rep1 (MBF transcription factor activator Rep1): rep1delta (deletion, Flow cytometry data) PMID:14648198; rep1delta (deletion, Flow cytometry data) PMID:8168486
- mei2 (RNA-binding protein Mei2): mei2-33 (amino_acid_mutation, Not assayed or wild type, Flow cytometry data) PMID:7520368; mei2-F644A (amino_acid_mutation, Not assayed or wild type, Flow cytometry data) PMID:7520368; mei2delta (deletion, Flow cytometry data) PMID:7520368
- fus1 (formin Fus1): fus1-B20 (unknown, Not assayed or wild type, Other) PMID:4472733
- cdc10 (DNA-binding transcription factor, MBF transcription factor complex subunit Cdc10): cdc10-V50 (amino_acid_mutation, Not assayed or wild type, Flow cytometry data) PMID:14648198; cdc10-V50 (amino_acid_mutation, Not assayed or wild type, Flow cytometry data) PMID:10888871; cdc10-129 (amino_acid_mutation, Not assayed or wild type, Flow cytometry data) PMID:14648198
- cdc22 (ribonucleoside reductase large subunit Cdc22): cdc22-M45 (unknown, Not assayed or wild type, Flow cytometry data) PMID:10888871
- pol1 (DNA-directed DNA polymerase alpha catalytic subunit POL1): pol1-1 (unknown, Not assayed or wild type, Flow cytometry data) PMID:10888871

Further genes annotated to more specific terms (1):
pat1

Identifier: FYPO:0002044
Synonyms: absent premeiotic DNA replication; premeiotic DNA replication abolished
Parent terms: is a abnormal premeiotic DNA replication
Child terms with annotated genes: G2-exit meiosis with abolished premeiotic DNA replication (1)
